# GTP cyclohydrolase II activity

Organism: Candida albicans SC5314
Source: Gene Ontology annotations
Aspect: molecular function
Evidence codes: IEA electronic annotation

Catalysis of the reaction: GTP + 4 H2O = 2,5-diamino-6-hydroxy-4-(5-phosphoribosylamino)-pyrimidine + formate + 3 H+ + 2 phosphate.

Genes annotated directly (1):
- RIB1 (GTP cyclohydrolase II): enables, IEA

Identifier: GO:0003935
Parent terms: is a GTP cyclohydrolase activity
